Organism: Mus musculus
Source: miEAA, GO Annotations indirect mature

microRNAs (12):
- mmu-miR-5101
- mmu-miR-155-5p
- mmu-miR-339-5p
- mmu-miR-706
- mmu-miR-10a-5p
- mmu-miR-26a-5p
- mmu-miR-694
- mmu-miR-139-5p
- mmu-miR-150-5p
- mmu-miR-10b-5p
- mmu-miR-324-3p
- mmu-miR-5135

microRNA set: response to interleukin-18 (GO:0070673)
